Organism: Xenopus tropicalis
Source: Alliance of Genome Resources disease annotations
Evidence codes: IEA electronic annotation

Associated genes (6):
- cd86 (T-lymphocyte activation antigen CD86): marker via orthology, IEA based on Cd86 (Rno)
- hcn1 (hyperpolarization activated cyclic nucleotide gated potassium channel 1): marker via orthology, IEA based on Hcn1 (Rno)
- hcn2 (hyperpolarization activated cyclic nucleotide gated potassium channel 2): marker via orthology, IEA based on Hcn2 (Rno)
- hcn4 (hyperpolarization activated cyclic nucleotide gated potassium channel 4): marker via orthology, IEA based on Hcn3 (Rno)
- LOC100494223 (protein S100-B): marker via orthology, IEA based on S100b (Rno)
- optn (optineurin): marker via orthology, IEA based on Optn (Rno)

Further genes annotated to more specific terms (2):
ifng, il1r1

Disease: dental pulp disease
A tooth disease located in dental pulp.
Identifier: DOID:5330
Synonyms: dental pulp diseases; dental pulp disorder; disorder of pulp of tooth; pulp disorder
Parent terms: is a tooth disease; is a connective tissue disease
Child terms with annotated genes: pulpitis (2)
